Organism: Homo sapiens
Source: TransmiR v3, ChIP-seq

Level 1: binding at a predicted promoter (368):
hsa-mir-5194, hsa-mir-1256, hsa-mir-3919, hsa-mir-6724-4, hsa-mir-12118, hsa-mir-4263, hsa-mir-4725, hsa-mir-6859-2, hsa-mir-4472-2, hsa-mir-7106, hsa-let-7d, hsa-mir-6737, hsa-mir-4462, hsa-let-7a-1, hsa-mir-3159, hsa-mir-6889, hsa-mir-4477a, hsa-mir-9986, hsa-mir-12123, hsa-mir-561, hsa-mir-3648-2, hsa-mir-219a-2, hsa-mir-12128, hsa-mir-8082, hsa-mir-760,
hsa-mir-5684, hsa-mir-4513, hsa-let-7c, hsa-mir-4486, hsa-mir-4279, hsa-mir-15b, hsa-mir-3680-2, hsa-mir-125b-2, hsa-mir-211, hsa-mir-371b, hsa-mir-6510, hsa-mir-548aj-1, hsa-mir-3908, hsa-mir-3619, hsa-mir-6890, hsa-mir-4742, hsa-mir-199a-2, hsa-mir-7706, hsa-mir-7151, hsa-mir-181a-2, hsa-mir-3135b, hsa-mir-3132, hsa-mir-6828, hsa-mir-7162, hsa-mir-4796,
hsa-mir-4529, hsa-mir-554, hsa-mir-6773, hsa-mir-2355, hsa-mir-298, hsa-mir-4280, hsa-mir-4681, hsa-mir-12121, hsa-mir-10401, hsa-mir-8067, hsa-mir-648, hsa-mir-1200, hsa-mir-34c, hsa-mir-6886, hsa-mir-548av, hsa-mir-6730, hsa-mir-181b-2, hsa-mir-4296, hsa-mir-3155a, hsa-mir-1258, hsa-mir-548s, hsa-mir-4701, hsa-mir-3690-1, hsa-mir-10527, hsa-mir-3646,
hsa-mir-580, hsa-mir-335, hsa-mir-7976, hsa-mir-4470, hsa-mir-6782, hsa-mir-7702, hsa-mir-550b-2, hsa-mir-8079, hsa-mir-4505, hsa-mir-6826, hsa-mir-4258, hsa-mir-1843, hsa-mir-3140, hsa-mir-3198-2, hsa-mir-3679, hsa-mir-4483, hsa-mir-151a, hsa-mir-137, hsa-mir-4636, hsa-mir-6134, hsa-mir-4672, hsa-mir-4463, hsa-mir-500a, hsa-mir-30a, hsa-mir-6856,
hsa-mir-548ac, hsa-mir-548d-2, hsa-mir-4772, hsa-mir-3913-1, hsa-mir-4738, hsa-mir-501, hsa-mir-6835, hsa-mir-6724-3, hsa-mir-219a-1, hsa-mir-3614, hsa-mir-4649, hsa-mir-4439, hsa-mir-4712, hsa-mir-1245b, hsa-mir-649, hsa-mir-6800, hsa-mir-3688-2, hsa-mir-3943, hsa-mir-3151, hsa-mir-6801, hsa-mir-3168, hsa-mir-548v, hsa-mir-10396a, hsa-mir-6083, hsa-mir-9898,
hsa-mir-500b, hsa-mir-3124, hsa-mir-29c, hsa-mir-184, hsa-mir-6731, hsa-mir-642b, hsa-mir-4632, hsa-mir-12122, hsa-mir-3926-2, hsa-mir-4432, hsa-mir-661, hsa-mir-548h-1, hsa-mir-92b, hsa-mir-5705, hsa-mir-3622a, hsa-mir-1913, hsa-mir-296, hsa-mir-3922, hsa-mir-4429, hsa-mir-4518, hsa-mir-4276, hsa-mir-12136, hsa-mir-6772, hsa-mir-4749, hsa-let-7f-1,
hsa-mir-4648, hsa-mir-3913-2, hsa-mir-3622b, hsa-mir-3605, hsa-mir-3183, hsa-mir-3164, hsa-mir-5191, hsa-mir-6762, hsa-mir-616, hsa-mir-1304, hsa-mir-3663, hsa-mir-1302-5, hsa-mir-550b-1, hsa-mir-613, hsa-mir-5700, hsa-mir-6883, hsa-mir-4674, hsa-mir-4722, hsa-mir-6090, hsa-mir-6860, hsa-mir-214, hsa-mir-6863, hsa-mir-6876, hsa-mir-4737, hsa-mir-466,
hsa-mir-4521, hsa-mir-548j, hsa-mir-8060, hsa-mir-99a, hsa-mir-874, hsa-mir-4508, hsa-mir-4492, hsa-mir-4793, hsa-mir-3675, hsa-mir-1184-1, hsa-mir-6891, hsa-mir-139, hsa-mir-4526, hsa-mir-1245a, hsa-mir-1289-1, hsa-mir-145, hsa-mir-7156, hsa-mir-1302-10, hsa-mir-10396b, hsa-mir-4690, hsa-mir-3142, hsa-mir-4999, hsa-mir-181c, hsa-mir-5190, hsa-mir-4803,
hsa-mir-6757, hsa-mir-7845, hsa-mir-573, hsa-mir-203b, hsa-mir-4711, hsa-mir-181d, hsa-mir-4790, hsa-mir-548as, hsa-mir-6799, hsa-mir-5690, hsa-mir-3657, hsa-mir-4797, hsa-mir-4455, hsa-mir-6758, hsa-mir-548ak, hsa-mir-6742, hsa-mir-7-1, hsa-mir-564, hsa-mir-7150, hsa-mir-3148, hsa-mir-619, hsa-mir-3666, hsa-mir-6512, hsa-mir-4451, hsa-mir-4669,
hsa-mir-4465, hsa-mir-8078, hsa-mir-5093, hsa-let-7g, hsa-mir-6724-2, hsa-mir-4511, hsa-mir-34b, hsa-mir-10397, hsa-mir-6081, hsa-mir-3119-2, hsa-mir-149, hsa-mir-3648-1, hsa-mir-532, hsa-mir-3927, hsa-mir-568, hsa-mir-1537, hsa-mir-3681, hsa-mir-6729, hsa-mir-7850, hsa-mir-4720, hsa-mir-3652, hsa-mir-10526, hsa-mir-1226, hsa-mir-601, hsa-mir-1257,
hsa-mir-6775, hsa-mir-4519, hsa-mir-365b, hsa-mir-33b, hsa-mir-5689, hsa-mir-4289, hsa-mir-548m, hsa-mir-3128, hsa-mir-190b, hsa-mir-550a-2, hsa-mir-1538, hsa-mir-8086, hsa-mir-320c-2, hsa-mir-548e, hsa-mir-30c-1, hsa-mir-24-1, hsa-mir-6745, hsa-mir-4787, hsa-mir-660, hsa-mir-3660, hsa-mir-8087, hsa-mir-1263, hsa-mir-6846, hsa-mir-3907, hsa-mir-93,
hsa-mir-2682, hsa-mir-1305, hsa-mir-365a, hsa-mir-582, hsa-mir-4645, hsa-mir-3197, hsa-mir-6738, hsa-mir-5087, hsa-mir-6825, hsa-mir-4708, hsa-mir-4530, hsa-mir-3686, hsa-mir-548z, hsa-mir-2278, hsa-mir-4761, hsa-mir-4670, hsa-mir-492, hsa-mir-4444-2, hsa-mir-3529, hsa-mir-505, hsa-mir-143, hsa-mir-4479, hsa-mir-4676, hsa-mir-1910, hsa-mir-5580,
hsa-mir-1231, hsa-mir-1243, hsa-mir-603, hsa-mir-6073, hsa-mir-7107, hsa-mir-4287, hsa-mir-548q, hsa-mir-606, hsa-mir-7853, hsa-mir-6724-1, hsa-mir-3149, hsa-mir-5002, hsa-mir-29b-2, hsa-mir-548aq, hsa-mir-4691, hsa-mir-188, hsa-mir-5590, hsa-mir-26b, hsa-mir-362, hsa-mir-7159, hsa-mir-6823, hsa-mir-5188, hsa-mir-4528, hsa-mir-3606, hsa-mir-4495,
hsa-mir-4663, hsa-mir-1180, hsa-mir-12125, hsa-mir-6777, hsa-mir-1293, hsa-mir-5003, hsa-mir-3174, hsa-mir-7846, hsa-mir-548u, hsa-mir-558, hsa-mir-3181, hsa-mir-193b, hsa-mir-551a, hsa-mir-25, hsa-mir-6814, hsa-mir-3196, hsa-mir-146a, hsa-mir-887, hsa-mir-4776-2, hsa-mir-5186, hsa-mir-140, hsa-mir-27b, hsa-mir-5694, hsa-mir-4640, hsa-mir-106b,
hsa-mir-23b, hsa-mir-2052, hsa-mir-5787, hsa-mir-125b-1, hsa-mir-486-1, hsa-mir-6513, hsa-mir-12135, hsa-mir-486-2, hsa-mir-5004, hsa-mir-4715, hsa-mir-4802, hsa-mir-3156-3, hsa-mir-6124, hsa-mir-7113, hsa-mir-30e, hsa-mir-502, hsa-mir-6853, hsa-mir-16-2

Level 2: binding at a promoter supported by high-throughput data (128):
- hsa-mir-454
- hsa-mir-301a
- hsa-mir-2277
- hsa-mir-3915
- hsa-let-7i
- hsa-mir-761
- hsa-mir-100
- hsa-mir-3157
- hsa-mir-614
- hsa-mir-635
- hsa-mir-1287
- hsa-mir-5702
- hsa-mir-4307
- hsa-mir-6832
- hsa-mir-5706
- hsa-mir-571
- hsa-mir-1248
- hsa-mir-4438
- hsa-mir-5584
- hsa-mir-4461
- hsa-mir-4730
- hsa-mir-6892
- hsa-mir-3115
- hsa-mir-4503
- hsa-mir-6827
- hsa-mir-6125
- hsa-mir-6786
- hsa-mir-6766
- hsa-mir-21
- hsa-mir-6843
- hsa-mir-584
- hsa-mir-4781
- hsa-mir-26a-2
- hsa-mir-4763
- hsa-mir-548aw
- hsa-mir-7854
- hsa-mir-4450
- hsa-mir-4727
- hsa-mir-3064
- hsa-mir-6859-3
- hsa-mir-5094
- hsa-let-7b
- hsa-mir-4728
- hsa-mir-548f-5
- hsa-mir-6749
- hsa-mir-4673
- hsa-mir-1288
- hsa-mir-3136
- hsa-mir-1303
- hsa-mir-1254-1
- hsa-mir-3938
- hsa-mir-4756
- hsa-mir-4270
- hsa-mir-4260
- hsa-mir-5009
- hsa-mir-5692b
- hsa-mir-6878
- hsa-mir-4421
- hsa-mir-30b
- hsa-mir-934
- hsa-mir-548ah
- hsa-mir-548d-1
- hsa-mir-615
- hsa-mir-10a
- hsa-mir-3162
- hsa-mir-938
- hsa-mir-6500
- hsa-mir-125a
- hsa-mir-2117
- hsa-mir-28
- hsa-mir-3654
- hsa-mir-4259
- hsa-mir-6875
- hsa-mir-4664
- hsa-mir-4485
- hsa-mir-3650
- hsa-mir-10b
- hsa-mir-6895
- hsa-mir-484
- hsa-mir-4293
- hsa-mir-8081
- hsa-mir-4452
- hsa-mir-628
- hsa-mir-6816
- hsa-let-7e
- hsa-mir-3656
- hsa-let-7a-3
- hsa-mir-3134
- hsa-let-7a-2
- hsa-mir-99b
- hsa-mir-769
- hsa-mir-604
- hsa-mir-33a
- hsa-mir-3150a
- hsa-mir-5047
- hsa-mir-711
- hsa-mir-6504
- hsa-mir-4496
- hsa-mir-203a
- hsa-mir-6894
- hsa-mir-3146
- hsa-mir-130a
- hsa-mir-4506
- hsa-mir-5697
- hsa-mir-548ar
- hsa-mir-612
- hsa-mir-6750
- hsa-mir-4751
- hsa-mir-4435-1
- hsa-mir-30d
- hsa-mir-3910-2
- hsa-mir-29a
- hsa-mir-6780b
- hsa-mir-3121
- hsa-mir-6506
- hsa-mir-4435-2
- hsa-mir-3161
- hsa-mir-548o-2
- hsa-mir-6759
- hsa-mir-589
- hsa-mir-548c
- hsa-mir-1237
- hsa-mir-6831
- hsa-mir-499a
- hsa-mir-3192
- hsa-mir-6872
- hsa-mir-29b-1
- hsa-mir-1915

Transcription factor: YAP1 (Yes1 associated transcriptional regulator)
